Disease: autoinflammation with episodic fever and immune dysregulation
Species: Homo sapiens
Database: Rat Genome Database disease ontology annotations
Description: A primary immunodeficiency disease characterized by onset in infancy or early childhood of recurrent fever and autoinflammation affecting various organ systems with high variability that has material basis in homozygous mutation in the SHARPIN gene on chromosome 8q24.
Identifier: DOID:0070848
Synonyms: AIFID; sharpenia; SHARPIN-RELATED AUTOINFLAMMATORY SYNDROME
Parent terms: is a autosomal recessive disease; is a Hereditary Autoinflammatory Diseases
Evidence codes: IAGP association of genotype and phenotype

Genes annotated directly (1):
- SHARPIN (SHANK associated RH domain interactor): IAGP from ClinVar; IAGP from OMIM
